Disease: syndromic X-linked intellectual disability Cabezas type
Species: Mus musculus
Database: Alliance of Genome Resources disease annotations
Description: A syndromic X-linked intellectual disability characterized by intellectual deficit, muscle wasting, short stature, hypogonadism, and abnormal gait, with variable occurrence of prominent lower lip, kyphosis, joint hyperextensibility, tremor, decreased fine motor coordination and impaired speech that has material basis in mutation in the CUL4B gene on chromosome Xq24.
Identifier: DOID:0060822
Synonyms: Cabezas syndrome; Cabezas syndrome; syndromic X-linked mental retardation 15; Cabezas X-Linked Mental Retardation Syndrome; CUL4B-RELATED X-LINKED INTELLECTUAL DISABILITY; mental retardation, X-linked, syndromic 15 (Cabezas type); MRSS
Parent terms: is a syndromic X-linked intellectual disability; is a hypogonadism; is a Growth Disorders
Evidence codes: IEA electronic annotation

Associated genes (1):
- Cul4b (cullin 4B): implicated via orthology, IEA based on CUL4B (Hsa)
